# cyclic-di-GMP binding

Organism: Homo sapiens
Source: Gene Ontology annotations
Aspect: molecular function
Evidence codes: IBA biological aspect of ancestor; IDA direct assay; IEA electronic annotation

Binding to cyclic-di-GMP, cyclic dimeric guanosine monophosphate.

Genes annotated directly (1):
- STING1 (stimulator of interferon response cGAMP interactor 1): enables, IDA PMID:21947006; IDA PMID:22705373; IDA PMID:29694889; IBA; 1 more

Identifier: GO:0035438
Synonyms: 3',5'-cyclic di-GMP binding; c-di-GMP binding; cyclic dinucleotide di-GMP binding
Parent terms: is a cyclic nucleotide binding; is a guanyl ribonucleotide binding; is a anion binding
